# positive regulation of C-C chemokine receptor CCR7 signaling pathway

Organism: Sus scrofa
Source: Gene Ontology annotations
Aspect: biological process
Evidence codes: IEA electronic annotation

Any process that activates or increases the frequency, rate or extent of C-C chemokine receptor CCR7 signaling pathway.

Genes annotated directly (1):
- TREM2 (triggering receptor expressed on myeloid cells 2): involved in, IEA

Identifier: GO:1903082
Synonyms: positive regulation of C-C chemokine receptor CCR7 signalling pathway; up regulation of C-C chemokine receptor CCR7 signaling pathway; up regulation of C-C chemokine receptor CCR7 signalling pathway; up-regulation of C-C chemokine receptor CCR7 signaling pathway; up-regulation of C-C chemokine receptor CCR7 signalling pathway; upregulation of C-C chemokine receptor CCR7 signaling pathway
Parent terms: is a positive regulation of chemokine-mediated signaling pathway; is a regulation of C-C chemokine receptor CCR7 signaling pathway
Regulates: positively regulates C-C chemokine receptor CCR7 signaling pathway
